Organism: Danio rerio
Source: FishEnrichr library Phenotype GeneRIF Predicted zscore
Set type: genes predicted for the term from their co-expression with genes already linked to it

Genes (92):
- ackr3b (atypical chemokine receptor 3b)
- adgra2 (adhesion G protein-coupled receptor A2)
- adgrg6 (adhesion G protein-coupled receptor G6)
- ajuba (ajuba LIM protein)
- and1 (actinodin1)
- and2 (actinodin2)
- angptl2b (angiopoietin like 2b)
- anxa3a (annexin A3a)
- aqp3a (aquaporin 3a)
- atp1a1a.2 (ATPase Na+/K+ transporting subunit alpha 1a, tandem duplicate 2)
- bhlha9 (basic helix-loop-helix family, member a9)
- bmp2a (bone morphogenetic protein 2a)
- boc (BOC cell adhesion associated, oncogene regulated)
- cav1 (caveolin 1)
- cd2ap (CD2 associated protein)
- cdon (cell adhesion associated, oncogene regulated)
- cemip2 (cell migration inducing hyaluronidase 2)
- cfl1l (cofilin 1 (non-muscle), like)
- col12a1b (collagen, type XII, alpha 1b)
- col18a1a (collagen type XVIII alpha 1 chain a)
- col1a1a (collagen, type I, alpha 1a)
- col1a1b (collagen, type I, alpha 1b)
- col4a5 (collagen type IV alpha 5 chain)
- col4a6 (collagen, type IV, alpha 6)
- creb3l2 (cAMP responsive element binding protein 3 like 2)
- disp1 (dispatched RND transporter family member 1)
- dlx3b (distal-less homeobox 3b)
- dlx5a (distal-less homeobox 5a)
- egfl6 (EGF like domain multiple 6)
- enc3 (ectodermal-neural cortex 3)
- ephb4b (eph receptor B4b)
- erbb2 (erb-b2 receptor tyrosine kinase 2)
- fbln1 (fibulin 1)
- fbn3 (fibrillin 3)
- fgf10a (fibroblast growth factor 10a)
- fgfr1a (fibroblast growth factor receptor 1a)
- fgfr2 (fibroblast growth factor receptor 2)
- fgfrl1b (fibroblast growth factor receptor like 1b)
- foxc1b (forkhead box C1b)
- foxq1a (forkhead box Q1a)
- fras1 (Fraser extracellular matrix complex subunit 1)
- frem2a (FRAS1 related extracellular matrix 2a)
- frem3 (Fras1 related extracellular matrix 3)
- fzd2 (frizzled class receptor 2)
- gli2b (GLI family zinc finger 2b)
- gpc4 (glypican 4)
- grhl1 (grainyhead like transcription factor 1)
- hes1 (hes family bHLH transcription factor 1)
- hmcn2 (hemicentin 2)
- hoxc9a (homeobox C9a)
- ism1 (isthmin 1)
- itga8 (integrin subunit alpha 8)
- itgav (integrin subunit alpha V)
- jupa (junction plakoglobin a)
- kitlga (kit ligand a)
- klf6a (KLF transcription factor 6a)
- kremen1 (kringle containing transmembrane protein 1)
- lama5 (laminin subunit alpha 5)
- lamb1a (laminin subunit beta 1a)
- lum (lumican)
- met (MET proto-oncogene, receptor tyrosine kinase)
- mmp11a (matrix metallopeptidase 11a)
- mmp14a (matrix metallopeptidase 14a (membrane-inserted))
- mmp14b (matrix metallopeptidase 14b (membrane-inserted))
- mmp2 (matrix metallopeptidase 2)
- net1 (neuroepithelial cell transforming 1)
- ntn2 (netrin 2)
- pax9 (paired box 9)
- pdgfra (platelet-derived growth factor receptor, alpha polypeptide)
- pkd2 (polycystic kidney disease 2)
- plod1a (procollagen-lysine, 2-oxoglutarate 5-dioxygenase 1a)
- prdm5 (PR domain containing 5)
- rhbg (Rh family B glycoprotein)
- rpl5a (ribosomal protein L5a)
- sdc2 (syndecan 2)
- slit3 (slit homolog 3 (Drosophila))
- smad1 (SMAD family member 1)
- sox5 (SRY-box transcription factor 5)
- sp9 (sp9 transcription factor)
- sparc (secreted protein, acidic, cysteine-rich (osteonectin))
- tfap2a (transcription factor AP-2 alpha)
- tfap2c (transcription factor AP-2 gamma (activating enhancer binding protein 2 gamma))
- thbs4b (thrombospondin 4b)
- tp63 (tumor protein p63)
- twist3 (twist3)
- vap (vascular associated protein)
- vclb (vinculin b)
- vgll4b (vestigial-like family member 4b)
- vwa2 (von Willebrand factor A domain containing 2)
- wls (Wnt ligand secretion mediator)
- wnt5b (wingless-type MMTV integration site family, member 5b)
- yap1 (Yes1 associated transcriptional regulator)

Gene set: pectoral fin bud
